Set: avp
Organism: Homo sapiens
Source: Harmonizome dataset GeneRIF Biological Term Annotations
Set type: biological term
Association: gene-biological term associations from literature-supported statements describing functions of genes
Measurement: association by literature curation
arginine vasopressin. This gene encodes a precursor protein consisting of arginine vasopressin and two associated proteins, neurophysin 2 and a glycopeptide, copeptin. Arginine vasopressin is a posterior pituitary hormone which is synthesized in the supraoptic nucleus and paraventricular nucleus of the hypothalamus. Along with its carrier protein, neurophysin 2, it is packaged into neurosecretory vesicles and transported axonally to the nerve endings in the neurohypophysis where it is either stored or secreted into the bloodstream. The precursor is thought to be activated while it is being transported along the axon to the posterior pituitary. Arginine vasopressin acts as a growth factor by enhancing pH regulation through acid-base transport systems. It has a direct antidiuretic action on the kidney, and also causes vasoconstriction of the peripheral vessels. This hormone can contract smooth muscle during parturition and lactation. It is also involved in cognition, tolerance, adaptation and complex sexual and maternal behaviour, as well as in the regulation of water excretion and cardiovascular functions. Mutations in this gene cause autosomal dominant neurohypophyseal diabetes insipidus (ADNDI). [provided by RefSeq, Mar 2010] (NCBI Entrez Gene Database, 551)

Genes (13):
AVP VWF IL6 APLN AVPR2 AQP2 ESR2 AQP4 AVPR1B AVPR1A CRH OXT ESR1
